Organism: Homo sapiens
Source: Orphanet rare diseases and associated genes

Associated genes (1):
- KMT2A (lysine methyltransferase 2A): role in the phenotype

Disease: Acute myeloid leukemia with 11q23 abnormalities
A rare tumor arising from hematopoietic and lymphoid tissues characterized by abnormal proliferation and differentiation of a clonal population of myeloid stem cells carrying unspecific 11q23 abnormalities. Clinical manifestations result from accumulation of malignant myeloid cells within the bone marrow, peripheral blood and other organs, and include leukocytosis, anemia, thrombocytopenia, fatigue, anorexia and weight loss.
Identifier: ORPHA:98831
Parent terms: is a Acute myeloid leukemia with recurrent genetic anomaly
